Organism: Homo sapiens
Source: DISEASES (Jensen lab), experiments channel; confidence from 1 to 5

Genes annotated directly (3):
- DMRTA1 (DMRT like family A1): confidence 2, TIGA
- CDKN2B (cyclin dependent kinase inhibitor 2B): confidence 2, TIGA
- CDKN2A (cyclin dependent kinase inhibitor 2A): confidence 2, TIGA

Genes annotated directly: confidence 1, TIGA (10):
CCDC71L CFDP1 CHST6 EDNRA KANK2 LDLR PIK3CG SMARCA4 SPC24 TMEM170A

Term: carotid artery disease
Pathological conditions involving the CAROTID ARTERIES, including the common, internal, and external carotid arteries. ATHEROSCLEROSIS and TRAUMA are relatively frequent causes of carotid artery pathology.
Identifier: DOID:3407
Synonyms: Carotid Arterial Disease; Carotid Arterial Diseases; carotid artery diseases; Carotid Artery Disorder; Carotid Artery Disorders; Carotid Atherosclerotic Disease
Parent terms: is a artery disease; is a cerebrovascular disease
